decreased protein level during cellular response to zinc ion starvation
Schizosaccharomyces pombe, PomBase single-locus phenotype annotations

A cell phenotype observed in the vegetative growth phase of the life cycle in which the amount of protein measured in a cell during a cellular response to zinc ion starvation is lower than normal. Total protein or a specific protein may be affected.

Identifier: FYPO:0007053
Synonyms: decreased protein level during cellular response to zinc ion depletion; decreased protein level during cellular response to zinc ion deprivation; decreased protein level during cellular response to zinc ion limitation; decreased protein level during cellular response to zinc ion starvation during vegetative growth; decreased protein level during cellular response to zinc starvation; reduced protein level during cellular response to zinc ion starvation
Parent terms: is a decreased protein level during vegetative growth

Genes whose perturbation gives this phenotype (1):
- pho8 (alkaline phosphatase): pho8-m1 (amino_acid_mutation, Null, Western blot assay) PMID:31239353
